Set: regulation of insulin receptor signaling pathway (GO:0046626)
Species: Danio rerio
Database: FishEnrichr library GO Biological Process 2018
Set type: genes annotated to a Gene Ontology biological process

Genes (11):
cisha, socs2, socs3a, tsc2, socs1a, tsc1b, inpp5kb, inpp5ka, cishb, si:ch211-25d12, tsc1a
